Set: apod
Organism: Homo sapiens
Source: Harmonizome dataset GeneRIF Biological Term Annotations
Set type: biological term
Association: gene-biological term associations from literature-supported statements describing functions of genes
Measurement: association by literature curation
apolipoprotein D. This gene encodes a component of high density lipoprotein that has no marked similarity to other apolipoprotein sequences. It has a high degree of homology to plasma retinol-binding protein and other members of the alpha 2 microglobulin protein superfamily of carrier proteins, also known as lipocalins. This glycoprotein is closely associated with the enzyme lecithin:cholesterol acyltransferase - an enzyme involved in lipoprotein metabolism. [provided by RefSeq, Aug 2008] (NCBI Entrez Gene Database, 347)

Genes (7):
- APEX1 (apurinic/apyrimidinic endodeoxyribonuclease 1)
- APOD (apolipoprotein D)
- APOE (apolipoprotein E)
- MAPK1 (mitogen-activated protein kinase 1)
- MAPK3 (mitogen-activated protein kinase 3)
- NEWENTRY
- PARP1 (poly(ADP-ribose) polymerase 1)
